DG(16:0/0:0/18:2n6)
Homo sapiens, Harmonizome dataset HMDB Metabolites of Enzymes

Link: http://www.hmdb.ca/metabolites/HMDB56022
Set type: metabolite
Association: protein-metabolite associations by manual literature curation
Measurement: association by literature curation

Genes (108):
LIPG, LIPF, VAV2, DAGLB, DGKA, SLC27A1, PLCB4, AKAP13, SGMS1, ARHGAP45, ROCK2, UNC13B, ARAF, PRKCG, MYO9B, GAL3ST1, PLCD4, PGS1, TRPC7, AWAT1, PLPP3, PLEKHM1, CDS2, PCYT1A, DGAT2,
PLCH1, PNLIP, PNPLA2, KSR2, SGMS2, DGKE, LPL, PRKCI, CDC42BPG, DGKG, CHPT1, RAPGEF2, LIPE, DGKK, PRKCZ, KSR1, PLCZ1, PLCG2, UNC13A, DGAT1, CDC42BPA, PRKD1, ARHGAP29, PLCH2, PNLIPRP3,
RAF1, PRKCD, ARHGEF28, PLCD3, MOGAT2, PLCE1, PLCG1, PRKCB, PLCD1, PLCB3, PNLIPRP1, ARHGEF2, PRKCQ, TRPC3, LIPC, RASGRP4, DGKD, DGKQ, VAV3, PRKD2, PNLIPRP2, RASSF1, GMIP, AGK, ROCK1,
DEF8, TRPC6, CDC42BPB, DAGLA, RASGRP2, PLPP2, TNS2, MOGAT3, AWAT2, RASGRP1, PLEKHM3, PITPNM1, PLCB1, DGKI, MOGAT1, PRKCA, PRKCH, DGKH, DGKB, UNC13C, PNPLA4, PRKCE, PNPLA3, CEL, DGAT2L6,
CIT, CDIPT, PLCB2, CDS1, PRKD3, PLPP1, BRAF, STAC3
